mmu-miR-376b-5p
Mus musculus, RegNetwork

Targets (9):
AI593442, Gm527, Phip, Rce1, Sema5b, Tanc2, Tmem161b, Usp24, Zfp1
